Eicosanoid synthesis
Homo sapiens, Harmonizome dataset WikiPathways Pathways 2024

Link: https://www.wikipathways.org/pathways/WP167.html
Set type: pathway
Association: protein-pathway associations from curated pathways
Measurement: association by literature curation

Genes (23):
AKR1C3, ALOX12, ALOX15, ALOX15B, ALOX5, ALOX5AP, CBR1, DPEP1, GGT1, LTA4H, LTC4S, PLA2G4A, PLA2G4B, PLA2G5, PLA2G6, PRXL2B, PTGDS, PTGES, PTGES2, PTGIS, PTGS1, PTGS2, TBXAS1
